Organism: Homo sapiens
Source: miEAA, miRTarBase mature

microRNAs (8):
- hsa-miR-138-1-3p
- hsa-miR-155-5p
- hsa-miR-2276-3p
- hsa-miR-3161
- hsa-miR-3682-5p
- hsa-miR-4772-3p
- hsa-miR-544a
- hsa-miR-580-5p

microRNA set: TXNDC12
